abnormal axon pruning
Mus musculus (genes given as human orthologs), Harmonizome dataset MPO Gene-Phenotype Associations

defects in the developmental elimination of axons that fail to participate in an active neuronal circuit by retraction, degeneration, shedding or other mechanism (Mammalian Phenotype Ontology, MP_0008960)

Link: http://www.informatics.jax.org/searches/Phat.cgi?id=MP:0008960
Set type: phenotype
Association: gene-phenotype associations from phenotyping studies of knockout mice
Measurement: association by various assays depending on phenotype

Genes (8):
- EPHB2 (EPH receptor B2)
- EFNB3 (ephrin B3)
- EPHB3 (EPH receptor B3)
- PLXNA3 (plexin A3)
- BDNF (brain derived neurotrophic factor)
- CHN2 (chimerin 2)
- EPHB1 (EPH receptor B1)
- NGFR (nerve growth factor receptor)
